# 24S-hydroxycholesterol 7-alpha-hydroxylase activity

Organism: Sus scrofa
Source: Gene Ontology annotations
Aspect: molecular function
Evidence codes: IEA electronic annotation; ISS sequence or structural similarity

Catalysis of the reaction: (24S)-hydroxycholesterol + O2 + reduced [NADPH-hemoprotein reductase] = (24S)-7alpha-dihydroxycholesterol + H+ + H2O + oxidized [NADPH-hemoprotein reductase].

Genes annotated directly (2):
- CYP7A1 (cytochrome P450 family 7 subfamily A member 1): enables, IEA; ISS
- CYP39A1 (cytochrome P450 family 39 subfamily A member 1): enables, IEA

Identifier: GO:0033782
Parent terms: is a steroid 7-alpha-hydroxylase activity; is a oxidoreductase activity, acting on paired donors, with incorporation or reduction of molecular oxygen, reduced flavin or flavoprotein as one donor, and incorporation of one atom of oxygen
